Phenotype: increased vertical activity
Species: Mus musculus
Database: Mouse Genome Informatics, Mammalian Phenotype annotations of single-gene genotypes
Description: greater than average time spent jumping or rearing
Identifier: MP:0002574
Synonyms: increased rearing; increased reconnoitering behavior; increased reconnoitering behaviour
Parent terms: is a hyperactivity; is a abnormal vertical activity

Genes whose perturbation gives this phenotype (255):
- 2310039L15Rik: 2310039L15Rik<Tg(Prnp-SNCA*A53T)23Mkle>/2310039L15Rik<+> PMID:31237944
- a: a<em1(IMPC)Mbp>/a<em1(IMPC)Mbp>
- Aak1: Aak1<tm1b(EUCOMM)Hmgu>/Aak1<tm1b(EUCOMM)Hmgu>
- Abca2: Abca2<tm1Kdt>/Abca2<tm1Kdt> PMID:17060448
- Adcyap1: Adcyap1<tm1Aba>/Adcyap1<tm1Aba> PMID:11687615
- Adcyap1r1: Adcyap1r1<tm1.1Gsc>/Adcyap1r1<tm1.1Gsc> PMID:11466423
- Adgrl4: Adgrl4<em1(IMPC)Mbp>/Adgrl4<em1(IMPC)Mbp>
- Adora1: Adora1<tm1b(KOMP)Wtsi>/Adora1<tm1b(KOMP)Wtsi>
- Agpat1: Agpat1<tm1Garg>/Agpat1<tm1Garg> PMID:28973305
- Amigo1: Amigo1<tm1.1(KOMP)Vlcg>/Amigo1<tm1.1(KOMP)Vlcg>
- Ankrd50: Ankrd50<em1(IMPC)Bay>/Ankrd50<em1(IMPC)Bay>
- Ap1g1: Ap1g1<tm1b(EUCOMM)Hmgu>/Ap1g1<+>
- Ap1s2: Ap1s2<em1(IMPC)Mbp>/Ap1s2<em1(IMPC)Mbp>
- Arhgap8: Arhgap8<em1(IMPC)J>/Arhgap8<em1(IMPC)J>
- Arhgef33: Arhgef33<em1(IMPC)Tcp>/Arhgef33<em1(IMPC)Tcp>
- Arx: Arx<tm1.1Ics>/Y PMID:29659809
- B3gnt7: B3gnt7<tm1e.1(KOMP)Wtsi>/B3gnt7<tm1e.1(KOMP)Wtsi>
- Bcl11b: Bcl11b<tm1.1(KOMP)Vlcg>/Bcl11b<+>
- Bola1: Bola1<tm1.1(KOMP)Vlcg>/Bola1<tm1.1(KOMP)Vlcg>
- Brinp1: Brinp1<tm1.1Pib>/Brinp1<tm1.1Pib> PMID:27042284
- Btbd10: Btbd10<em1(IMPC)Hmgu>/Btbd10<em1(IMPC)Hmgu>
- Camk2a: Camk2a<em1Rjco>/Camk2a<em1Rjco> PMID:28130356
- Ccdc141: Ccdc141<tm1.1Ygi>/Ccdc141<tm1.1Ygi> PMID:27737934
- Ccdc148: Ccdc148<em1(IMPC)Bay>/Ccdc148<em1(IMPC)Bay>
- Ccdc28b: Ccdc28b<em1Jlba>/Ccdc28b<em1Jlba> PMID:35653384
- Ccdc7a: Ccdc7a<Tg(Prnp-Sirt1)10Imai>/? PMID:20668205
- Cchcr1: Cchcr1<em1(IMPC)J>/Cchcr1<em1(IMPC)J>
- Ccsap: Ccsap<em1(IMPC)J>/Ccsap<em1(IMPC)J>
- Cdh20: Cdh20<em1(IMPC)J>/Cdh20<em1(IMPC)J>
- Cdk17: Cdk17<em1(IMPC)J>/Cdk17<em1(IMPC)J>
- Cdk2ap2: Cdk2ap2<em1(IMPC)J>/Cdk2ap2<em1(IMPC)J>
- Cdk9: Cdk9<tm1.1(KOMP)Vlcg>/Cdk9<+>
- Cers6 (ceramide synthase 6): Cers6<tm1.1Kwi>/Cers6<tm1.1Kwi> PMID:23760501
- Chat: Chat/Slc18a3<tm1Vpra>/Chat/Slc18a3<tm1.1Vpra> PMID:21423695
- Chrna2: Chrna2<tm1.1Slot>/Chrna2<tm1.1Slot> PMID:28507032
- Chrna4: Chrna4<tm1Dra>/Chrna4<tm1Dra> PMID:10964949
- Clock: Clock<m1Jt>/Clock<+> PMID:12882315; Clock<m1Jt>/Clock<m1Jt> PMID:12882315; Clock<m1Jt>/Clock<m1Jt> PMID:15967985; 1 more
- Clptm1l: Clptm1l<em1(IMPC)J>/Clptm1l<em1(IMPC)J>
- Clrn2: Clrn2<em1(IMPC)J>/Clrn2<em1(IMPC)J>
- Clstn2: Clstn2<em1(IMPC)J>/Clstn2<em1(IMPC)J>
- Cmah: Cmah<tm1Ykoz>/Cmah<tm1Ykoz> PMID:17420276
- Cnih2: Cnih2<tm1b(KOMP)Wtsi>/Cnih2<tm1b(KOMP)Wtsi>
- Col18a1: Col18a1<tm1.1(KOMP)Vlcg>/Col18a1<tm1.1(KOMP)Vlcg>
- Comt (catechol-O-methyltransferase): Comt<tm2(COMT)Xzho>/Comt<tm2(COMT)Xzho> PMID:24509724
- Crebbp: Crebbp<tm2Pkb>/Crebbp<tm2Pkb> PMID:26730956
- Crebrf (CREB3 regulatory factor): Crebrf<Gt(YHD319)Byg>/Crebrf<Gt(YHD319)Byg> PMID:23071095
- Csnk2a2: Csnk2a2<em1(IMPC)Mbp>/Csnk2a2<em1(IMPC)Mbp>
- Cstb: Cstb<tm1b(EUCOMM)Wtsi>/Cstb<tm1b(EUCOMM)Wtsi>
- Ddc: Ddc<tm1.1Nwlh>/Ddc<tm1.1Nwlh> PMID:23275025
- Dennd6a: Dennd6a<em1(IMPC)J>/Dennd6a<em1(IMPC)J>
- Dgkb (diacylglycerol kinase, beta): Dgkb<Tn(sb-lacZ,GFP)IR3.PV122Jtak>/Dgkb<Tn(sb-lacZ,GFP)IR3.PV122Jtak> PMID:22590645
- Dhx37: Dhx37<em1(IMPC)J>/Dhx37<+>
- Dipk1c: Dipk1c<em1(IMPC)J>/Dipk1c<em1(IMPC)J>
- Dnajc28: Dnajc28<tm1.1(KOMP)Vlcg>/Dnajc28<+>
- Dnmbp: Dnmbp<em1(IMPC)Mbp>/Dnmbp<em1(IMPC)Mbp>
- Dpyd: Dpyd<tm1b(KOMP)Wtsi>/Dpyd<tm1b(KOMP)Wtsi>
- Drd3: Drd3<tm1Dac>/Drd3<tm1Dac> PMID:8700864; Drd3<tm1Dac>/Drd3<+> PMID:11864730; Drd3<tm1Dac>/Drd3<tm1Dac> PMID:10884517
- Dzank1: Dzank1<tm1b(KOMP)Wtsi>/Dzank1<tm1b(KOMP)Wtsi>
- Dzip1l: Dzip1l<em1(IMPC)J>/Dzip1l<+>
- Efr3b (EFR3 homolog B): Efr3b<em1(IMPC)Mbp>/Efr3b<em1(IMPC)Mbp>
- Eid2: Eid2<em1(IMPC)J>/Eid2<em1(IMPC)J>
- Eif4ebp3: Eif4ebp3<tm1.1(KOMP)Vlcg>/Eif4ebp3<tm1.1(KOMP)Vlcg>
- Elfn2 (leucine rich repeat and fibronectin type III, extracellular 2): Elfn2<tm1.1(KOMP)Vlcg>/Elfn2<tm1.1(KOMP)Vlcg>
- Elp4: Elp4<em1(IMPC)Tcp>/Elp4<+>
- Erich3: Erich3<em1(IMPC)Mbp>/Erich3<em1(IMPC)Mbp>
- Esr1: Esr1<tm1Ksk>/Esr1<tm1Ksk> PMID:9037078
- Fam8a1: Fam8a1<em1(IMPC)Bay>/Fam8a1<em1(IMPC)Bay>
- Fez1: Fez1<tm1Kei>/Fez1<tm1Kei> PMID:18647754
- Fmr1 (fragile X messenger ribonucleoprotein 1): Fmr1<tm1Cgr>/Fmr1<tm1Cgr> PMID:21215802
- Fndc4: Fndc4<tm1.1(KOMP)Vlcg>/Fndc4<tm1.1(KOMP)Vlcg>
- Frmd3: Frmd3<em1(IMPC)J>/Frmd3<em1(IMPC)J>
- Frmd4b: Frmd4b<tm1b(EUCOMM)Wtsi>/Frmd4b<tm1b(EUCOMM)Wtsi>
- Frmd5: Frmd5<em#Yuw>/Frmd5<em#Yuw> PMID:38228891
- Fscb: Fscb<em1(IMPC)Bay>/Fscb<em1(IMPC)Bay>
- Gabrg2: Gabrg2<tm1.2Rmac>/Gabrg2<+> PMID:33582225
- Gad2: Gad2<tm1b(EUCOMM)Wtsi>/Gad2<tm1b(EUCOMM)Wtsi>
- Garem2 (GRB2 associated regulator of MAPK1 subtype 2): Garem2<tm1.2Hkon>/Garem2<tm1.2Hkon> PMID:31718706
- Gde1: Gde1<tm1b(EUCOMM)Hmgu>/Gde1<+>
- Glycam1: Glycam1<tm1.1(KOMP)Vlcg>/Glycam1<tm1.1(KOMP)Vlcg>
- Gm614: Gm614<em1(IMPC)Bay>/Gm614<+>
- Gm94: Gm94<tm1b(KOMP)Wtsi>/Gm94<+>
- Gmppa: Gmppa<em1(IMPC)Tcp>/Gmppa<em1(IMPC)Tcp>
- Gnb1: Gnb1<em1(IMPC)Bay>/Gnb1<+>
- Gnb2: Gnb2<em1(IMPC)J>/Gnb2<em1(IMPC)J>
- Gnl1: Gnl1<em1(IMPC)Tcp>/Gnl1<em1(IMPC)Tcp>
- Gpc1: Gpc1<em1(IMPC)Mbp>/Gpc1<em1(IMPC)Mbp>
- Gria1: Gria1<tm1Rsp>/Gria1<tm1Rsp> PMID:15344919; Gria1<tm1Erk>/Gria1<tm1Erk> PMID:15344919
- Gria4: Gria4<tm1Yfkk>/Gria4<tm1Yfkk> PMID:20662939
- Gspt1: Gspt1<em1(IMPC)Bay>/Gspt1<+>
- Hcrt: Hcrt<tm1Ywa>/Hcrt<tm1Ywa> PMID:10481909
- Hps5: Hps5<em1(IMPC)J>/Hps5<em1(IMPC)J>
- Hrh2: Hrh2<tm1Yfks>/Hrh2<tm1Yfks> PMID:12729842
- Htr2a: Htr2a<tm1Grch>/Htr2a<tm1Grch> PMID:16873667; Htr2a<tm1Grch>/Htr2a<tm2Grch> PMID:16873667
- Htt: Htt<tm1Mfc>/Htt<tm1Mfc> PMID:12926013; Htt<tm2Msl>/Htt<tm2Msl> PMID:12223581
- Idh3b: Idh3b<em1(IMPC)J>/Idh3b<em1(IMPC)J>
- Iglon5: Iglon5<em1(IMPC)Mbp>/Iglon5<em1(IMPC)Mbp> PMID:38370417
- Igsf9b: Igsf9b<em1(IMPC)J>/Igsf9b<em1(IMPC)J>
- Il17ra (interleukin 17 receptor A): Il17ra<em1(IMPC)Mbp>/Il17ra<em1(IMPC)Mbp>
- Il33: Il33<tm1(KOMP)Vlcg>/Il33<tm1(KOMP)Vlcg> PMID:28675392
- Ilk: Ilk<tm1.1(KOMP)Vlcg>/Ilk<+>
- Impa1: Impa1<tm1Lex>/Impa1<tm1Lex> PMID:17460611
- Ing2: Ing2<tm1.1(KOMP)Vlcg>/Ing2<+>
- Ino80c: Ino80c<em1(IMPC)J>/Ino80c<+>
- Kansl1 (KAT8 regulatory NSL complex subunit 1): Kansl1<tm1b(EUCOMM)Hmgu>/Kansl1<+> PMID:28704368
- Kcna6: Kcna6<em1(IMPC)J>/Kcna6<em1(IMPC)J>
- Kcnc1: Kcnc1<em4(IMPC)H>/Kcnc1<em4(IMPC)H>
- Kcnc3: Kcnc3<em1(IMPC)J>/Kcnc3<em1(IMPC)J>
- Kcnd3: Kcnd3<em1(IMPC)J>/Kcnd3<em1(IMPC)J>
- Kctd1: Kctd1<em1(IMPC)J>/Kctd1<em1(IMPC)J>
- Kctd9: Kctd9<em1(IMPC)J>/Kctd9<em1(IMPC)J>
- Kif1b: Kif1b<tm1b(KOMP)Wtsi>/Kif1b<+>
- Klf14: Klf14<tm1.1(KOMP)Vlcg>/Klf14<tm1.1(KOMP)Vlcg>
- Klhdc7a (kelch domain containing 7A): Klhdc7a<tm1.1(KOMP)Vlcg>/Klhdc7a<tm1.1(KOMP)Vlcg>
- Klhl17: Klhl17<em1Yph>/Klhl17<+> PMID:33256713
- Kmt2d: Kmt2d<bapa>/Kmt2d<bapa> PMID:30891914
- Krt80: Krt80<em1(IMPC)J>/Krt80<em1(IMPC)J>
- Krtcap2: Krtcap2<em1(IMPC)J>/Krtcap2<em1(IMPC)J>
- L2hgdh: L2hgdh<Gt(DC0625)Wtsi>/L2hgdh<Gt(DC0625)Wtsi> PMID:25763823
- Limk1: Limk1<tm1Zpj>/Limk1<tm1Zpj> PMID:12123613
- Lmtk3: Lmtk3<tm1Tya>/Lmtk3<tm1Tya> PMID:24760852
- Lnpk (lunapark, ER junction formation factor): Lnpk<em1(IMPC)Bay>/Lnpk<em1(IMPC)Bay>
- Lpar5: Lpar5<tm1Zcv>/Lpar5<tm1Zcv> PMID:23039190
- Lpgat1: Lpgat1<em1(IMPC)J>/Lpgat1<em1(IMPC)J>
- Lrrc4b: Lrrc4b<tm1Lex>/Lrrc4b<tm1Lex> PMID:31166939; Lrrc4b<em1(IMPC)J>/Lrrc4b<em1(IMPC)J>
- Lrrtm1: Lrrtm1<tm1.1Jaru>/Lrrtm1<tm1.1Jaru> PMID:21818371
- Ly6d: Ly6d<em1(IMPC)J>/Ly6d<em1(IMPC)J>
- Macrod2: Macrod2<tm1.1(KOMP)Vlcg>/Macrod2<+>; Macrod2<tm1.1(KOMP)Vlcg>/Macrod2<tm1.1(KOMP)Vlcg>
- Mark4: Mark4<em1(IMPC)Mbp>/Mark4<em1(IMPC)Mbp>
- Mcam: Mcam<tm1.1(KOMP)Wtsi>/Mcam<tm1.1(KOMP)Wtsi>
- Mcidas: Mcidas<em2(IMPC)Tcp>/Mcidas<em2(IMPC)Tcp>
- Mecp2: Mecp2<tm1Bird>/Y PMID:18321864
- Mepce (methylphosphate capping enzyme): Mepce<tm1.1(KOMP)Vlcg>/Mepce<+>
- Miat: Miat<tm1Shna>/Miat<tm1Shna> PMID:27251103
- Mid1ip1: Mid1ip1<tm1.1(KOMP)Vlcg>/Mid1ip1<tm1.1(KOMP)Vlcg>
- Mir128-2: Mir128-2<tm1.2Ans>/Mir128-2<tm1.2Ans> PMID:24311694
- Mir34a: Mir34a<tm1.2Arte>/Mir34a<tm1.2Arte> PMID:25348795
- Myt1l: Myt1l<em1Jdd>/Myt1l<+> PMID:34614421; Myt1l<em1Mwer>/Myt1l<+> PMID:35538503
- Nab2: Nab2<tm1b(EUCOMM)Hmgu>/Nab2<tm1b(EUCOMM)Hmgu>
- Nat8l: Nat8l<tm1Atni>/Nat8l<tm1Atni> PMID:22940080
- Ndfip2: Ndfip2<tm1b(EUCOMM)Hmgu>/Ndfip2<tm1b(EUCOMM)Hmgu>
- Ndufs5: Ndufs5<em1(IMPC)Bay>/Ndufs5<+>
- Neil2: Neil2<em1(IMPC)J>/Neil2<em1(IMPC)J>
- Nlgn3: Nlgn3<tm2.1Sud>/Y PMID:24995986
- Nol4: Nol4<em1(IMPC)J>/Nol4<em1(IMPC)J>
- Nos1ap: Nos1ap<tm1b(KOMP)Wtsi>/Nos1ap<tm1b(KOMP)Wtsi>
- Npcd (neuronal pentraxin chromo domain): Npcd<em1(IMPC)J>/Npcd<em1(IMPC)J>
- Nrxn2: Nrxn2<tm1Sud>/Nrxn2<tm1Sud> PMID:25423136
- Nsf: Nsf<tm1Himat>/Nsf<+> PMID:34745222
- Ntsr1: Ntsr1<tm2Pang>/Ntsr1<tm2Pang> PMID:19223157
- Nup37: Nup37<tm1.1(KOMP)Vlcg>/Nup37<tm1.1(KOMP)Vlcg>
- Oprm1: Oprm1<tm1Lyu>/Oprm1<tm1Lyu> PMID:9126934; Oprm1<tm1Lyu>/Oprm1<+> PMID:9126934
- Pak5: Pak5<em1(IMPC)Mbp>/Pak5<em1(IMPC)Mbp>
- Pbsn: Pbsn<em1(IMPC)J>/Pbsn<em1(IMPC)J>
- Pcdh9: Pcdh9<tm1.1(KOMP)Vlcg>/Pcdh9<+>
- Pcgf1 (polycomb group ring finger 1): Pcgf1<tm1.1(KOMP)Vlcg>/Pcgf1<+>
- Pcyox1l: Pcyox1l<em1(IMPC)J>/Pcyox1l<em1(IMPC)J>
- Pde11a: Pde11a<em1(IMPC)Mbp>/Pde11a<em1(IMPC)Mbp>
- Pde4b: Pde4b<enu1H>/Pde4b<enu1H> PMID:26272049
- Pde4dip: Pde4dip<tm1Mhda>/Pde4dip<tm1Mhda> PMID:25308000
- Per1: Per1<tm1Drw>/Per1<tm1Drw> PMID:25673850
- Piezo2: Piezo2<em2(IMPC)J>/Piezo2<+>
- Plcb4: Plcb4<tm1b(EUCOMM)Wtsi>/Plcb4<tm1b(EUCOMM)Wtsi>
- Plxnc1: Plxnc1<em1(IMPC)Mbp>/Plxnc1<em1(IMPC)Mbp>
- Pnpla6: Pnpla6<tm1Blw>/Pnpla6<+> PMID:12640454
- Ppfia3: Ppfia3<em1(IMPC)J>/Ppfia3<em1(IMPC)J>
- Ppp1r9b: Ppp1r9b<tm1.1(KOMP)Vlcg>/Ppp1r9b<tm1.1(KOMP)Vlcg>
- Prpf40a: Prpf40a<em1(IMPC)J>/Prpf40a<+>
- Psap: Psap<tm3.1Ggb>/Psap<tm3.1Ggb> PMID:20015957
- Ptchd1: Ptchd1<tm1b(KOMP)IcsOrl>/Y
- Ptpru: Ptpru<tm1.1(KOMP)Vlcg>/Ptpru<tm1.1(KOMP)Vlcg>
- Pwwp3a: Pwwp3a<em1(IMPC)Tcp>/Pwwp3a<em1(IMPC)Tcp>
- Pxdn (peroxidasin): Pxdn<em1(IMPC)J>/Pxdn<em1(IMPC)J>
- Rab11fip3: Rab11fip3<em1(IMPC)J>/Rab11fip3<em1(IMPC)J>
- Rab5b: Rab5b<em1(IMPC)J>/Rab5b<em1(IMPC)J>
- Rad23b: Rad23b<tm1Gvh>/Rad23b<tm1Gvh> PMID:11809813
- Rai1 (retinoic acid induced 1): Rai1<tm1Jrl>/Rai1<+> PMID:17517686
- Rasgef1a: Rasgef1a<em1(IMPC)J>/Rasgef1a<em1(IMPC)J>
- Rbm4b: Rbm4b<tm1.1(KOMP)Vlcg>/Rbm4b<tm1.1(KOMP)Vlcg>
- Relch: Relch<em1(IMPC)J>/Relch<em1(IMPC)J>
- Rgs4: Rgs4<tm1Dgen>/Rgs4<tm1Dgen> PMID:21215802
- Riok3 (RIO kinase 3): Riok3<em1(IMPC)Mbp>/Riok3<em1(IMPC)Mbp>
- Rnf10: Rnf10<tm1b(KOMP)Wtsi>/Rnf10<tm1b(KOMP)Wtsi>; Rnf10<em1(IMPC)J>/Rnf10<em1(IMPC)J>; Rnf10<em1(IMPC)Bay>/Rnf10<em1(IMPC)Bay>
- Rnf112: Rnf112<tm1.1(KOMP)Vlcg>/Rnf112<tm1.1(KOMP)Vlcg>
- Rnf220: Rnf220<em1(IMPC)Bay>/Rnf220<+>
- Rnpepl1: Rnpepl1<em1(IMPC)Mbp>/Rnpepl1<em1(IMPC)Mbp>
- Rundc3b: Rundc3b<em1(IMPC)Bay>/Rundc3b<em1(IMPC)Bay>
- S100a6: S100a6<tm1b(KOMP)Wtsi>/S100a6<+>
- Safb2: Safb2<em1(IMPC)J>/Safb2<em1(IMPC)J>
- Sap18: Sap18<em1(IMPC)J>/Sap18<+>
- Scg3 (secretogranin III): Scg3<em1(IMPC)J>/Scg3<em1(IMPC)J>
- Serpina3i: Serpina3i<em1(IMPC)J>/Serpina3i<em1(IMPC)J>
- Sh3rf2: Sh3rf2<tm1Zhxu>/Sh3rf2<+> PMID:30540932
- Shank3 (SH3 and multiple ankyrin repeat domains 3): Shank3<tm1.2Bux>/Shank3<tm1.2Bux> PMID:24652766; Shank3<tm1d(KOMP)Mbp>/Shank3<tm1d(KOMP)Mbp> PMID:25852484
- Shisa7: Shisa7<em1(IMPC)J>/Shisa7<em1(IMPC)J>
- Sipa1l1: Sipa1l1<tm1.1(KOMP)Vlcg>/Sipa1l1<tm1.1(KOMP)Vlcg>; Sipa1l1<tm1Taki>/Sipa1l1<tm1Taki> PMID:35121636
- Slc18a3: Chat/Slc18a3<tm1Vpra>/Chat/Slc18a3<tm1.1Vpra> PMID:21423695
- Slc1a1: Slc1a1<tm1b(KOMP)Wtsi>/Slc1a1<tm1b(KOMP)Wtsi>
- Slc1a3: Slc1a3<tm1.1(KOMP)Mbp>/Slc1a3<+>
- Slc25a12: Slc25a12<Gt(OST123999)Lex>/Slc25a12<Gt(OST123999)Lex> PMID:23216354
- Slc26a10: Slc26a10<em1(IMPC)J>/Slc26a10<em1(IMPC)J>
- Slc44a1: Slc44a1<tm1b(EUCOMM)Hmgu>/Slc44a1<tm1b(EUCOMM)Hmgu>
- Slc6a3: Slc6a3<tm2Mca>/Slc6a3<tm2Mca> PMID:11172062
- Slc9a6: Slc9a6<tm1Dgen>/Y PMID:21964919
- Slk: Slk<em1(IMPC)Bay>/Slk<+>
- Sp5: Sp5<tm1b(KOMP)Wtsi>/Sp5<tm1b(KOMP)Wtsi>
- Spag11a: Spag11a<em1(IMPC)Mbp>/Spag11a<em1(IMPC)Mbp>
- Spin1 (spindlin 1): Spin1<tm1.1(KOMP)Vlcg>/Spin1<+>
- Sptbn4: Sptbn4<qv-9J>/Sptbn4<qv-9J>
- Srp72: Srp72<em1(IMPC)Bay>/Srp72<+>
- Srr: Srr<tm1.2Jtc>/Srr<tm1.2Jtc> PMID:19065142
- Srsf9: Srsf9<em1(IMPC)J>/Srsf9<em1(IMPC)J>
- Stau2: Stau2<em1(IMPC)Mbp>/Stau2<em1(IMPC)Mbp>
- Stk35: Stk35<em1(IMPC)J>/Stk35<em1(IMPC)J>
- Ston2: Ston2<tm1Vha>/Ston2<tm1Vha> PMID:23345427
- Strn3: Strn3<tm1b(KOMP)Wtsi>/Strn3<+>
- Stxbp5l: Stxbp5l<tm1.1(KOMP)Vlcg>/Stxbp5l<tm1.1(KOMP)Vlcg>
- Syp: Syp<em1(IMPC)Bay>/Y; Syp<em1(IMPC)Bay>/Syp<+>
- Tafa1: Tafa1<tm1.1(KOMP)Vlcg>/Tafa1<tm1.1(KOMP)Vlcg>
- Tagln2 (transgelin 2): Tagln2<em1(IMPC)Tcp>/Tagln2<em1(IMPC)Tcp>
- Tardbp: Tardbp<em1Rhbr>/Tardbp<em1Rhbr> PMID:29556029
- Tasor2 (transcription activation suppressor family member 2): Tasor2<em1(IMPC)J>/Tasor2<em1(IMPC)J>
- Tbr1: Tbr1<tm1.1Csbd>/Tbr1<+> PMID:31680851
- Tecpr2: Tecpr2<em1(IMPC)J>/Tecpr2<em1(IMPC)J>
- Thra: Thra<tm1b(EUCOMM)Wtsi>/Thra<+>
- Tm7sf2: Tm7sf2<tm1b(KOMP)Wtsi>/Tm7sf2<tm1b(KOMP)Wtsi>
- Tmco6: Tmco6<tm1.1(KOMP)Vlcg>/Tmco6<tm1.1(KOMP)Vlcg>
- Tmem184b: Tmem184b<tm1.1(KOMP)Vlcg>/Tmem184b<tm1.1(KOMP)Vlcg>
- Tmem33: Tmem33<em1(IMPC)J>/Tmem33<em1(IMPC)J>
- tmgc20: tmgc20/tmgc20
- tmgc8: tmgc8/tmgc8
- Tmod2 (tropomodulin 2): Tmod2<tm1Hzo>/Tmod2<tm1Hzo> PMID:12799133
- Tom1l2: Tom1l2<Gt(XG909)Byg>/Tom1l2<+> PMID:18343975
- Topors: Topors<em1(IMPC)J>/Topors<em1(IMPC)J>
- Trip13: Trip13<tm1.1(KOMP)Vlcg>/Trip13<tm1.1(KOMP)Vlcg>
- Tsc1: Tsc1<tm1Hin>/Tsc1<+> PMID:23250422
- Tsc2: Tsc2<tm1Tno>/Tsc2<+> PMID:23250422
- Tspan7: Tspan7<em1(IMPC)J>/Y; Tspan7<em1(IMPC)J>/Tspan7<em1(IMPC)J>
- Tubal3 (tubulin, alpha-like 3): Tubal3<em1(IMPC)J>/Tubal3<em1(IMPC)J>
- Tubg1: Tubg1<tm2.1Ics>/Tubg1<+> PMID:31086189
- Txndc5: Txndc5<tm1.1(KOMP)Vlcg>/Txndc5<tm1.1(KOMP)Vlcg>
- Ube3a: Ube3a<em1Mjz>/Ube3a<em1Mjz> PMID:37389991
- Ugt2a1 (UDP glucuronosyltransferase 2 family, polypeptide A1): Ugt2a1<em1(IMPC)Bay>/Ugt2a1<em1(IMPC)Bay>
- Upf3b: Upf3b<em1(IMPC)Tcp>/Upf3b<em1(IMPC)Tcp>
- Vsig4: Vsig4<tm1b(EUCOMM)Hmgu>/Vsig4<tm1b(EUCOMM)Hmgu>
- Vti1a: Vti1a<tm1.1(KOMP)Vlcg>/Vti1a<tm1.1(KOMP)Vlcg>
- Wfs1: Wfs1<tm1Koks>/Wfs1<tm1Koks> PMID:24710642
- Wnk2: Wnk2<em1Murr>/Wnk2<em1Murr>
- Ypel3: Ypel3<tm1.1(KOMP)Vlcg>/Ypel3<tm1.1(KOMP)Vlcg>
- Zdhhc17: Zdhhc17<Gt(RRJ233)Byg>/Zdhhc17<Gt(RRJ233)Byg> PMID:21775500
- Zfand3: Zfand3<em1(IMPC)J>/Zfand3<em1(IMPC)J>
- Zfp334: Zfp334<tm1.1(KOMP)Vlcg>/Zfp334<tm1.1(KOMP)Vlcg>
- Zfp407: Zfp407<em1(IMPC)J>/Zfp407<+>
- Zfp422: Zfp422<em1(IMPC)J>/Zfp422<em1(IMPC)J>
- Zfyve26: Zfyve26<em1(IMPC)J>/Zfyve26<em1(IMPC)J>
- Zswim6 (zinc finger SWIM-type containing 6): Zswim6<tm1.2Itl>/Zswim6<tm1.2Itl> PMID:28433741
